# N-acetylglucosamine metabolic process

Organism: Homo sapiens
Source: Gene Ontology annotations
Aspect: biological process
Evidence codes: IBA biological aspect of ancestor; IC inferred by curator; IDA direct assay; IEA electronic annotation; TAS traceable author statement

The chemical reactions and pathways involving N-acetylglucosamine. The D isomer is a common structural unit of glycoproteins in plants, bacteria and animals; it is often the terminal sugar of an oligosaccharide group of a glycoprotein.

Genes annotated directly (12):
- CHST1 (carbohydrate sulfotransferase 1): involved in, IBA
- CHST2 (carbohydrate sulfotransferase 2): involved in, IDA PMID:9722682; IBA
- CHST3 (carbohydrate sulfotransferase 3): involved in, IBA
- CHST4 (carbohydrate sulfotransferase 4): involved in, IDA PMID:10330415; IBA; IEA
- CHST5 (carbohydrate sulfotransferase 5): involved in, IDA PMID:10491328; IDA PMID:12218059; IBA; IEA
- CHST6 (carbohydrate sulfotransferase 6): involved in, IC PMID:11181564; IDA PMID:11352640; IBA; IEA
- CHST7 (carbohydrate sulfotransferase 7): involved in, IDA PMID:10913333; IBA
- EXTL2 (exostosin like glycosyltransferase 2): involved in, IDA PMID:10318803; IEA
- LARGE1 (LARGE xylosyl- and glucuronyltransferase 1): involved in, TAS PMID:9892679
- MGAT3 (beta-1,4-mannosyl-glycoprotein 4-beta-N-acetylglucosaminyltransferase): involved in, IBA
- NAGK (N-acetylglucosamine kinase): involved in, TAS PMID:10824116
- OGA (O-GlcNAcase): involved in, IDA PMID:11148210

Genes annotated directly: involved in, IEA (4):
AMDHD2 HEXB GNPDA2 GNPDA1

Further genes annotated to more specific terms (2):
- GNE (glucosamine (UDP-N-acetyl)-2-epimerase/N-acetylmannosamine kinase)
- NANP (N-acetylneuraminic acid phosphatase)

Identifier: GO:0006044
Synonyms: N-acetylglucosamine metabolism
Parent terms: is a amino sugar metabolic process
Child terms with annotated genes: N-acetylglucosamine biosynthetic process (2); N-acetylglucosamine catabolic process (4)
